# PMC9788990-mmc5.xlsx-Data-SD Down Li Et Al Up

Organism: Homo sapiens
Source: Enrichr library Rummagene signatures
Set type: gene sets mined from supplementary tables of open-access papers
Resource: https://rummagene.com/

Labelled up (147):
- ADSS1 (adenylosuccinate synthase 1)
- ALDOC (aldolase, fructose-bisphosphate C)
- AMDHD2 (amidohydrolase domain containing 2)
- ANGPTL2 (angiopoietin like 2)
- APOBEC4 (apolipoprotein B mRNA editing enzyme catalytic polypeptide like 4)
- ARHGEF10L (Rho guanine nucleotide exchange factor 10 like)
- ARHGEF37 (Rho guanine nucleotide exchange factor 37)
- ARSG (arylsulfatase G)
- ATP1A3 (ATPase Na+/K+ transporting subunit alpha 3)
- AZIN2 (antizyme inhibitor 2)
- BHLHE40 (basic helix-loop-helix family member e40)
- BHLHE41 (basic helix-loop-helix family member e41)
- BIN3 (bridging integrator 3)
- BMX (BMX non-receptor tyrosine kinase)
- C8orf44-SGK3 (C8orf44-SGK3 readthrough)
- CARD9 (caspase recruitment domain family member 9)
- CASP4 (caspase 4)
- CASP5 (caspase 5)
- CCR2 (C-C motif chemokine receptor 2)
- CD300A (CD300a molecule)
- CD300E (CD300e molecule)
- CD300LB (CD300 molecule like family member b)
- CD300LD (CD300 molecule like family member d)
- CD38 (CD38 molecule)
- CD84 (CD84 molecule)
- CDA (cytidine deaminase)
- CHAF1B (chromatin assembly factor 1 subunit B)
- CIRBP (cold inducible RNA binding protein)
- CLEC12A (C-type lectin domain family 12 member A)
- CLEC5A (C-type lectin domain containing 5A)
- CLEC7A (C-type lectin domain containing 7A)
- CLN6 (CLN6 transmembrane ER protein)
- CTSA (cathepsin A)
- CX3CR1 (C-X3-C motif chemokine receptor 1)
- CYBB (cytochrome b-245 beta chain)
- DBP (D-box binding PAR bZIP transcription factor)
- DDX60 (DExD/H-box helicase 60)
- DHX58 (DExH-box helicase 58)
- DIXDC1 (DIX domain containing 1)
- DTD2 (D-aminoacyl-tRNA deacylase 2)
- EIF2A (eukaryotic translation initiation factor 2A)
- EMILIN2 (elastin microfibril interfacer 2)
- EPOR (erythropoietin receptor)
- ERLEC1 (endoplasmic reticulum lectin 1)
- EVA1A (eva-1 homolog A, regulator of programmed cell death)
- EVI2A (ecotropic viral integration site 2A)
- EXOC6 (exocyst complex component 6)
- EXTL2 (exostosin like glycosyltransferase 2)
- F13A1 (coagulation factor XIII A chain)
- FCGR1A (Fc gamma receptor Ia)
- FCGR1BP (Fc gamma receptor Ib, pseudogene)
- FGL2 (fibrinogen like 2)
- FGR (FGR proto-oncogene, Src family tyrosine kinase)
- FOXL1 (forkhead box L1)
- FRK (fyn related Src family tyrosine kinase)
- GALNS (galactosamine (N-acetyl)-6-sulfatase)
- GM2A (ganglioside GM2 activator)
- GPR141 (G protein-coupled receptor 141)
- GPR21 (G protein-coupled receptor 21)
- GPR35 (G protein-coupled receptor 35)
- GSR (glutathione-disulfide reductase)
- H1-0 (H1.0 linker histone)
- HACD4 (3-hydroxyacyl-CoA dehydratase 4)
- HCK (HCK proto-oncogene, Src family tyrosine kinase)
- HDAC11 (histone deacetylase 11)
- HEXB (hexosaminidase subunit beta)
- HID1 (HID1 domain containing)
- HLF (HLF transcription factor, PAR bZIP family member)
- HMGN2 (high mobility group nucleosomal binding domain 2)
- HOGA1 (4-hydroxy-2-oxoglutarate aldolase 1)
- HPN (hepsin)
- ID2 (inhibitor of DNA binding 2)
- IFIT3 (interferon induced protein with tetratricopeptide repeats 3)
- IGSF6 (immunoglobulin superfamily member 6)
- IL15 (interleukin 15)
- LAIR1 (leukocyte associated immunoglobulin like receptor 1)
- LAIR2 (leukocyte associated immunoglobulin like receptor 2)
- LEFTY1 (left-right determination factor 1)
- LMO2 (LIM domain only 2)
- LRRC25 (leucine rich repeat containing 25)
- LST1 (leukocyte specific transcript 1)
- METRNL (meteorin like, glial cell differentiation regulator)
- MILR1 (mast cell immunoglobulin like receptor 1)
- MSRB1 (methionine sulfoxide reductase B1)
- MX1 (MX dynamin like GTPase 1)
- MX2 (MX dynamin like GTPase 2)
- MYO1F (myosin IF)
- NCF2 (neutrophil cytosolic factor 2)
- NFAM1 (NFAT activating protein with ITAM motif 1)
- NMNAT3 (nicotinamide nucleotide adenylyltransferase 3)
- NPTN (neuroplastin)
- NR1D2 (nuclear receptor subfamily 1 group D member 2)
- NXPE4 (neurexophilin and PC-esterase domain family member 4)
- OAS3 (2'-5'-oligoadenylate synthetase 3)
- OAZ2 (ornithine decarboxylase antizyme 2)
- OGFRL1 (opioid growth factor receptor like 1)
- OIT3 (oncoprotein induced transcript 3)
- PER3 (period circadian regulator 3)
- PILRB (paired immunoglobin like type 2 receptor beta)
- PLA2G7 (phospholipase A2 group VII)
- PLAC8 (placenta associated 8)
- PLD4 (phospholipase D family member 4)
- PLEK (pleckstrin)
- PLK2 (polo like kinase 2)
- PPFIA4 (PPFI scaffold protein A4)
- PRCP (prolylcarboxypeptidase)
- PRR5L (proline rich 5 like)
- RAB32 (RAB32, member RAS oncogene family)
- RASD2 (RASD family member 2)
- RGS2 (regulator of G protein signaling 2)
- RNASE6 (ribonuclease A family member 6)
- S100A14 (S100 calcium binding protein A14)
- S100A4 (S100 calcium binding protein A4)
- S100A8 (S100 calcium binding protein A8)
- S100A9 (S100 calcium binding protein A9)
- S1PR5 (sphingosine-1-phosphate receptor 5)
- SAT1 (spermidine/spermine N1-acetyltransferase 1)
- SERPINB10 (serpin family B member 10)
- SETDB2 (SET domain bifurcated histone lysine methyltransferase 2)
- SGK3 (serum/glucocorticoid regulated kinase family member 3)
- SLC11A1 (solute carrier family 11 member 1)
- SLC25A16 (solute carrier family 25 member 16)
- SLC2A6 (solute carrier family 2 member 6)
- SMPDL3B (sphingomyelin phosphodiesterase acid like 3B)
- SORD (sorbitol dehydrogenase)
- SUSD3 (sushi domain containing 3)
- TBCEL (tubulin folding cofactor E like)
- TC2N (tandem C2 domains, nuclear)
- TCF19 (transcription factor 19)
- TGM3 (transglutaminase 3)
- TIFA (TRAF interacting protein with forkhead associated domain)
- TIFAB (TIFA inhibitor)
- TLR7 (toll like receptor 7)
- TMEM51 (transmembrane protein 51)
- TMEM86A (transmembrane protein 86A)
- TMEM88 (transmembrane protein 88)
- TNFRSF1B (TNF receptor superfamily member 1B)
- TNFSF10 (TNF superfamily member 10)
- TPD52 (tumor protein D52)
- TRAPPC1 (trafficking protein particle complex subunit 1)
- TREM2 (triggering receptor expressed on myeloid cells 2)
- TREML4 (triggering receptor expressed on myeloid cells like 4)
- TYROBP (transmembrane immune signaling adaptor TYROBP)
- URI1 (URI1 prefoldin like chaperone)
- VRK2 (VRK serine/threonine kinase 2)
- ZBTB22 (zinc finger and BTB domain containing 22)
- ZC3H6 (zinc finger CCCH-type containing 6)

Study: PMC9788990
